Phenotype: chemical compound accumulation: decreased (phosphatidylcholine 32:1)
Species: Saccharomyces cerevisiae S288C
Database: Saccharomyces Genome Database phenotype annotations
Parent terms: is a chemical compound accumulation: decreased

Genes whose perturbation gives this phenotype (1):
- GPC1 (glycerophosphocholine acyltransferase): null, classical genetics, decrease in monounsaturated phosphatidylcholine species PMID:30514764
